GO term: chemokine (C-C motif) ligand 12 binding
Species: Rattus norvegicus
Database: Gene Ontology annotations
Description: Binding to chemokine (C-C motif) ligand 12.
Identifier: GO:0035716
Synonyms: CCL12 binding
Parent terms: is a C-C chemokine binding
Aspect: molecular function
Evidence codes: ISO sequence orthology

Genes annotated directly (1):
- Ccr2 (C-C motif chemokine receptor 2): enables, ISO
